gga-miR-7478-3p
Gallus gallus, miRDB v6.0

Method: targets predicted by MirTarget, scored from 50 to 100; a score above 80 is most likely real

Predicted targets, score 80 to 90 (82):
ACOT9, ADAM23, AP3D1, APPL1, ASAP1, BCL11A, BCLAF1, BRI3, CCSER1, CHD9, CPT1A, CTDSPL2, DLX5, DNAJC3, DNAL1, DNM3, DPP6, EGR1, ESYT2, FAM126B, FAM179B, FAM81A, FAM89A, FBN1, FGD4,
FOXO3, FRMD4B, FRY, GIPC2, GLRA3, GSAP, GTF2A1, GUCY1A2, HECTD2, HPRT1, IAPP, IPO7, JAKMIP2, KAT6B, KBTBD2, KCNA6, KIAA1143, LAPTM4B, LRATD1, LRRC75A, MESDC1, MKX, OTOP3, PAPLN, PCP4,
PLCB4, PPP2R2D, PRKCA, PTBP2, RAB21, RAD21, RBP1, REEP5, REV1, RNF168, RTF1, SBNO1, SCT, SLC1A2, SLC22A16, SLC35D3, SLITRK6, SPTSSB, SRPK2, SUN1, TBC1D2, TBX15, TMEM135, TRA2B, TRHDE,
TSHZ1, TSHZ3, UBE2G1, UCHL5, ZC3H12B, ZCCHC2, ZNF277

Predicted targets, score 90 to 100 (33):
NOP2, JAZF1, TBC1D19, SGTA, EDAR, GOLPH3, CCDC173, S1PR3, SNX29, DAPK1, TM9SF3, SYP, SCUBE1, KBTBD3, ELAVL4, CALM2, ITGA8, COL28A1, SFTPA1, ZFPM2, KHDC4, FRMD4A, PDCL, CAMK1D, PAIP1,
LOC418421, TRIO, WDR7, DACH1, LRRC66, PPP3R1, SPPL3, ATP2A2

Transcript models since retired from RefSeq, score 80 or more (53):
XM_001233497, XM_004938296, XM_004940304, XM_004944560, XM_015275765, XM_015277863, XM_015278701, XM_015278915, XM_015280670, XM_015281390, XM_015281412, XM_015281413, XM_015281416, XM_015281417, XM_015281969, XM_015283456, XM_015283457, XM_015283483, XM_015283485, XM_015283741, XM_015283742, XM_015284454, XM_015284571, XM_015286471, XM_015286795,
XM_015287081, XM_015287082, XM_015287083, XM_015287084, XM_015287552, XM_015287553, XM_015287554, XM_015287736, XM_015289410, XM_015289465, XM_015289467, XM_015289468, XM_015290375, XM_015290948, XM_015290950, XM_015290952, XM_015292379, XM_015292386, XM_015294033, XM_015294302, XM_015297700, XM_015297705, XM_015297731, XM_015297738, XM_015297840,
XM_015299941, XM_015302447, XM_420527
